Disease: MHC class II deficiency
Species: Xenopus tropicalis
Database: Alliance of Genome Resources disease annotations
Description: A severe combined immunodeficiency that is characterized by deficiency of MHC class II molecules that causes lack of immune protection against bacteria, viruses, and fungi and thus causes early death in childhood, and has material basis in autosomal recessive inheritance of mutation in the CIITA, RFX5, RFXANK, and RFXAP genes.
Identifier: DOID:5812
Synonyms: BLS
Parent terms: is a severe combined immunodeficiency
Evidence codes: IEA electronic annotation

Associated genes (4):
- ciita (class II, major histocompatibility complex, transactivator): implicated via orthology, IEA based on CIITA (Hsa), Ciita (Mmu); IEA based on CIITA (Hsa)
- rfx5 (regulatory factor X5): implicated via orthology, IEA based on RFX5 (Hsa)
- rfxank (regulatory factor X associated ankyrin containing protein): implicated via orthology, IEA based on RFXANK (Hsa)
- rfxap (regulatory factor X associated protein): implicated via orthology, IEA based on RFXAP (Hsa)
